Organism: Aspergillus nidulans FGSC A4
Source: Gene Ontology annotations
Aspect: biological process
Evidence codes: IEA electronic annotation; RCA reviewed computational analysis

Genes annotated directly (3):
- ANIA_08846 (SMI1/KNR4 family protein): acts upstream of or within, RCA PMID:19585695
- rho2 (putative Rho GTPase Rho 2): involved in, IEA
- rhoA: acts upstream of or within, RCA PMID:19585695

GO term: regulation of fungal-type cell wall (1->3)-alpha-glucan biosynthetic process
Any process that modulates the frequency, rate or extent of the chemical reactions and pathways resulting in the formation of (1->3)-alpha glucans, compounds composed of glucose residues linked by (1->3)-alpha-D-glucosidic bonds, found in fungal-type cell walls, including those of ascospores.
Identifier: GO:0070610
Synonyms: regulation of fungal type cell wall 1,3-alpha-glucan biosynthetic process; regulation of fungal-type cell wall 1,3-alpha-glucan anabolism; regulation of fungal-type cell wall 1,3-alpha-glucan biosynthesis; regulation of fungal-type cell wall 1,3-alpha-glucan formation; regulation of fungal-type cell wall 1,3-alpha-glucan synthesis; regulation of fungal-type cell wall alpha-1,3-glucan anabolism
Parent terms: is a regulation of fungal-type cell wall biogenesis; is a regulation of cell wall (1->3)-alpha-glucan biosynthetic process
Regulates: regulates fungal-type cell wall (1->3)-alpha-glucan biosynthetic process
